Mouse Motor Cortex-cluster-Layer 5 Glutamatergic Neuron, Extratelencephalon-Projecting 3
Mus musculus, Enrichr library Azimuth 2023

Set type: marker genes of a cell type
Resource: https://azimuth.hubmapconsortium.org/

Genes (9):
Gpc5 Robo1 Spock1 Tox Sgcz Stxbp6 Galnt17 Lingo2 Galntl6
